# Lymphoma_Mahadevan05_20genes

Organism: Homo sapiens
Source: GeneSigDB
Tissue: Lymphoma
Study organism: Human
Platform: affy_U133A_2
Source paper: PMID 16373702, Table2a1

Table 2a. Highly overexpressed genes in DLBCL compared with normal peripheral blood B cells or lymph node: B-non-Hodgkin?s lymphoma vs normal peripheral blood B cells: top increases

Genes (19):
- APOC1 (apolipoprotein C1)
- CHI3L1 (chitinase 3 like 1)
- VNN1 (vanin 1)
- GZMK (granzyme K)
- PLA2G7 (phospholipase A2 group VII)
- BID (BH3 interacting domain death agonist)
- MMP9 (matrix metallopeptidase 9)
- GPNMB (glycoprotein nmb)
- LYZ (lysozyme)
- CHIT1 (chitinase 1)
- RGS13 (regulator of G protein signaling 13)
- CCL18 (C-C motif chemokine ligand 18)
- CCL5 (C-C motif chemokine ligand 5)
- PLA2G2D (phospholipase A2 group IID)
- CTSB (cathepsin B)
- UBD (ubiquitin like modifier D)
- PCLAF (PCNA clamp associated factor)
- CXCL9 (C-X-C motif chemokine ligand 9)
- ADAMDEC1 (ADAM like decysin 1)
